Organism: Homo sapiens
Source: miEAA, GO Annotations indirect mature

microRNAs (102):
- hsa-miR-513a-5p
- hsa-miR-19b-3p
- hsa-miR-452-5p
- hsa-miR-20a-5p
- hsa-miR-6731-3p
- hsa-miR-18a-5p
- hsa-miR-146a-5p
- hsa-miR-548t-5p
- hsa-miR-106b-5p
- hsa-miR-3661
- hsa-miR-888-5p
- hsa-miR-183-5p
- hsa-miR-125a-5p
- hsa-miR-5582-3p
- hsa-miR-519b-3p
- hsa-miR-103a-3p
- hsa-miR-193b-3p
- hsa-miR-449b-5p
- hsa-miR-526b-3p
- hsa-miR-548c-3p
- hsa-miR-27b-3p
- hsa-miR-4528
- hsa-miR-93-5p
- hsa-miR-106a-5p
- hsa-miR-144-5p
- hsa-miR-4668-5p
- hsa-miR-301b-3p
- hsa-miR-31-5p
- hsa-miR-941
- hsa-miR-199a-5p
- hsa-miR-548aw
- hsa-miR-199b-5p
- hsa-miR-27a-3p
- hsa-miR-6867-5p
- hsa-miR-6072
- hsa-miR-149-5p
- hsa-miR-203a-3p
- hsa-miR-4783-5p
- hsa-miR-205-5p
- hsa-miR-616-5p
- hsa-miR-130a-3p
- hsa-miR-616-3p
- hsa-miR-574-5p
- hsa-miR-92a-3p
- hsa-miR-519c-3p
- hsa-miR-454-3p
- hsa-miR-182-5p
- hsa-miR-373-5p
- hsa-miR-548f-5p
- hsa-miR-6715a-3p
- hsa-miR-4310
- hsa-miR-34a-5p
- hsa-miR-17-5p
- hsa-miR-19a-3p
- hsa-miR-548aj-5p
- hsa-miR-1825
- hsa-miR-371b-5p
- hsa-miR-670-3p
- hsa-miR-421
- hsa-miR-26a-5p
- hsa-miR-1260b
- hsa-miR-8076
- hsa-miR-574-3p
- hsa-miR-155-5p
- hsa-miR-933
- hsa-miR-34a-3p
- hsa-miR-483-3p
- hsa-miR-449a
- hsa-miR-631
- hsa-miR-130b-3p
- hsa-miR-125b-5p
- hsa-miR-7157-5p
- hsa-miR-124-3p
- hsa-miR-5190
- hsa-miR-302a-5p
- hsa-miR-4799-5p
- hsa-miR-548az-5p
- hsa-miR-1468-3p
- hsa-miR-548x-5p
- hsa-miR-20b-5p
- hsa-miR-6891-3p
- hsa-miR-224-5p
- hsa-miR-8062
- hsa-miR-5701
- hsa-miR-154-5p
- hsa-miR-4295
- hsa-miR-3666
- hsa-miR-18a-3p
- hsa-miR-548au-3p
- hsa-miR-145-5p
- hsa-miR-519d-3p
- hsa-miR-34c-5p
- hsa-miR-519a-3p
- hsa-miR-107
- hsa-miR-551b-5p
- hsa-miR-5692a
- hsa-miR-144-3p
- hsa-miR-301a-3p
- hsa-miR-548g-5p
- hsa-miR-186-5p
- hsa-miR-6715b-3p
- hsa-miR-204-5p

microRNA set: sulfate binding (GO:0043199)
